Organism: Mus musculus (genes given as human orthologs)
Source: Harmonizome dataset Allen Brain Atlas Adult Mouse Brain Tissue Gene Expression Profiles
Set type: tissue
Association: gene-tissue associations by differential expression of gene across tissues
Measurement: gene expression by in situ hybridization

High expression (219):
WASHC4 BTNL9 CECR2 CRYGB SHROOM4 NEK3 SUN3 PRR16 TVP23A H2BW2 NINL NHEJ1 FAM120C C19orf38 CIP2A ME1 ZFP28 TAMM41 HMGCLL1 ADGRG6 RAD21 OR51D1 OAS2 MROH9 TACR2
CFAP184 CSF2RA RRAS CITED1 OPTC GJD3 LIPK PPIL4 CATSPERG PAX5 EN2 APOH DHX35 KLK10 WDFY2 TUFT1 FERMT1 VIRMA MRC2 PHF8 SPAG11B DRD5 MMP10 ATP2B3 CAD
PHTF1 ZBTB44 C3AR1 WBP2NL USP18 PRKAG3 RUFY1 NIPAL1 IFNA4 GPR176 PEDS1 CSRP3 COMMD7 ZNF638 PLCXD3 ZNF551 MAD2L1BP SPECC1 ANKRD53 GSTCD ABCA1 KLHDC7A PCDHGB3 COXFA4L2 RHOH
DCAF15 PEG3 CYB5R2 RPS20 COL1A2 POLG2 NR6A1 TMEM64 NEK2 FAM221B CLEC11A ZIC3 CFAP119 GPATCH11 EPHB1 STX18 USP6NL PIGN MMP21 SLC47A1 CERS1 MAP3K6 METTL16 FEN1 EIF4A2
SLC26A11 SARS2 SMC2 CLPSL2 NEUROD4 RPAIN BNC2 IL12A EFNA2 ARL9 RPE65 DDX51 SLC6A20 ANKRD44 SYCP1 RECQL SEMA7A CKAP5 C1orf185 LYPD6B OR8I2 SPX LRRC24 ZFP90 IQCF5
PLXDC1 EIF2B1 SIMC1 GAREM2 PBK POU2AF2 TMEM86B ZNF711 OR4B1 HTRA2 ZNF526 UGT2B17 UVSSA FTO DOCK5 IRX4 ATPSCKMT BRIX1 ACSBG1 HPSE LRRC75B LHPP ITIH2 PABPC1L PLXNA1
WRN HEPACAM SLC6A12 TBPL2 CENPI NSD2 ZNF219 TCF7L1 SLC45A4 POU4F2 FCRL1 VGLL1 C7 VSX1 KCNMB2 CSF3R PMS2 TIMP4 TSTD1 LRIG3 XCR1 UBE3D GGPS1 NID1 AP5B1
OR13D1 CCDC87 RCE1 PALLD UBE2C C8A TIMM9 AP1S2 RAD54B RRP1B S100A14 BATF3 PTPRM NKAIN1 SULT6B1 PXK ZIK1 KITLG GSAP SLMAP COL18A1 STBD1 PFKFB1 CEP76 MON1A
RPS18 PRMT2IP THEM5 ITGA8 GIGYF2 ZNF48 LOC730159 NFKBIB SQSTM1 XAF1 COL1A1 PCP2 FAT1 GDPD1 RAB3GAP1 CYTH4 ERRFI1 RPGRIP1L CPXM2

Low expression (256):
TAF12, OTOR, IZUMO1R, ELF4, OR4C45, MZF1, SULT1C2, GP6, REG1A, CNMD, TARM1, FAM53A, SLC25A32, KPRP, SFT2D2, PLIN1, C10orf62, SLC35B3, KRT84, ARL15, ACMSD, CCDC185, TM7SF2, CETN3, CCNJ,
SMIM23, TMTC3, CDKL4, SPATA24, ADAMTS6, LAT2, TEX44, PLAC8, VPS4A, SIM1, ALKBH8, YBX1, SLC5A8, LPXN, THUMPD1, NEURL2, PRKAB1, WDR86, APCS, DDX3Y, HSD17B14, OR9Q1, IL6R, SLC10A1, C22orf23,
PRPF40B, GEMIN5, NEURL1B, C20orf173, YES1, PRRX1, HOXB3, TLCD2, OR10V1, B3GNT3, TRAPPC3L, SPN, BEND3, PYROXD2, LYPD4, FANCD2OS, MOV10L1, GRHL1, PCDHA7, MFSD2B, PTBP3, BRME1, GFRAL, SH3RF3, MYL12B,
ABCB4, ALPK3, MANSC4, ZSCAN12, NOTO, MRPL30, MYL6B, C4orf51, MACO1, UTP25, ARHGAP25, PDC, GSTM1, ZFP3, TGM6, SPATA13, SOCS6, ADAMTS18, HACD4, PON3, RBM4B, CNGA4, PUM1, PATE2, OR1S1,
PRPSAP1, SPACA9, PTRH2, HAUS1, ITGA1, ASCL2, SPINK8, OR8D4, CCDC117, IBA57, SPATA31G1, FOXF1, TMEM52, COQ8B, PPIL1, CIMIP5, LIG4, MMRN1, KRT82, TBC1D8B, GAS2L3, MOCOS, KRTCAP2, MB, PPP1CA,
PHF21B, C5, TGM5, TYRP1, TMEM209, DLGAP5, EHF, NOS2, CFAP52, SHISA2, PKN2, KLRB1, NPBWR1, EOMES, C1orf210, GALNT7, AQR, SLC35D2, MICU2, AZIN1, STXBP2, PSAPL1, ZNF865, OR4M1, PLPP2,
HARS2, ACAP2, NR5A1, HTR2B, ZDHHC21, SYDE2, MATN2, MCM4, SEC16A, PKD1L2, MNX1, MR1, ASB14, CCDC71L, POC1A, MYH3, CLCA2, RD3, EAF2, LMO7, NR2C2AP, PHF7, MIA2, CNOT8, CALR3,
GLT6D1, PKHD1, FBXL6, F13A1, TBXT, BCL3, CADM2, TPP2, IFIT1, ERI1, COL6A6, TYROBP, MRGPRX2, SOCS3, ALKBH1, VSTM4, L3HYPDH, HEATR6, CD5L, BCORL1, TRIP13, NKAIN2, DNAH2, CD19, SLC75A1,
PARD3, TMEM237, SYCE1, HIVEP3, BAIAP2L2, FMNL3, C2CD4C, MAGEB1, DPM3, LOC100130301, MTMR6, OBSCN, ISY1-RAB43, CDCA7, SGIP1, WFDC5, FANCG, PTGS2, CD46, ENTREP1, CPA5, VWA5A, IGSF1, TMEM248, PELI1,
TMEM121, TSEN34, SLURP1, TRPM1, PNLIPRP1, FGL1, DUS4L, SHMT1, CSNK1G3, FILIP1, MYO5B, AUNIP, OSGIN1, FAM161A, SRBD1, TMEM114, WDR27, TNN, TBC1D32, LIPT1, REM1, LRRC55, INIP, IGSF6, PLAUR,
CASP8AP2, HEY1, PPIL6, LYPD3, CCDC178, ANAPC13

Gene list: mantle zone of Ist
